# transition between fast and slow fiber (GO:0014883)

Organism: Rattus norvegicus
Source: miEAA, GO Annotations indirect mature

microRNAs (1):
rno-miR-499-5p
